Relations of Homo sapiens PPP4R2 in curated interaction databases, through Pathway Commons

PPP4R2 interacts with ACTC1 (BioGRID) [PMID 30890647]; AMPD2 (BioGRID) [PMID 22863883]; BRCC3 (BioGRID) [PMID 35831314]; BRD4 (BioGRID) [PMID 32416067]; CAPRIN1 (BioGRID) [PMID 35831314]; CCDC6 (IntAct/BioGRID) [PMID 22863883, 28514442, 33961781]; CCT3 (BioGRID) [PMID 22863883]; CDC25A (BioGRID) [PMID 28675297]; CDC5L (BioGRID) [PMID 29395067]; CDK1 (BioGRID) [PMID 23966160]; CHD4 (BioGRID) [PMID 35831314]; CHUK (BioGRID) [PMID 27391343]; CKAP5 (IntAct/BioGRID) [PMID 28330616]; CLNS1A (BioGRID) [PMID 22939629]; COMTD1 (BioGRID) [PMID 26186194]; CRAMP1 (IntAct/BioGRID) [PMID 28514442, 33961781]; CT45A1 (BioGRID) [PMID 26496610]; CT45A2 (BioGRID) [PMID 33961781]; CT45A3 (IntAct) [PMID 26496610]; CT45A5 (BioGRID) [PMID 33961781]; CUTA (BioGRID) [PMID 26344197]; DCAF15 (BioGRID) [PMID 31452512]; DCTN1 (BioGRID) [PMID 35831314]; DDX20 (BioGRID) [PMID 12668731]; DHX38 (IntAct/BioGRID) [PMID 28330616, 28514442, 33961781].
PPP4R2 interacts with DNAJA1 (BioGRID) [PMID 26344197]; DNAJC8 (BioGRID) [PMID 35271311]; DRAP1 (BioGRID) [PMID 35831314]; DSTN (BioGRID) [PMID 22939629]; DYRK1A (BioGRID) [PMID 31024071]; EPB41L5 (BioGRID) [PMID 33961781]; FAM120A (BioGRID) [PMID 35831314]; FAM133B (IntAct/BioGRID) [PMID 26496610]; FHIP1B (IntAct) [PMID 34882091]; FZR1 (BioGRID) [PMID 33306668]; GEMIN4 (BioGRID) [PMID 12668731]; H2AX (IntAct) [PMID 18614045]; HNRNPU (BioGRID) [PMID 35831314]; IGBP1 (BioGRID) [PMID 22939629]; IKBKB (BioGRID) [PMID 27391343]; INPPL1 (BioGRID) [PMID 22863883]; KPNA2 (BioGRID) [PMID 35831314]; LCMT1 (IntAct/BioGRID) [PMID 26186194, 28514442]; LRRC47 (BioGRID) [PMID 22863883]; MARCKSL1 (IntAct/BioGRID) [PMID 28514442]; MATR3 (BioGRID) [PMID 35831314]; MCM2 (IntAct/BioGRID) [PMID 27173435]; MCM4 (IntAct/BioGRID) [PMID 27173435]; MCM6 (IntAct/BioGRID) [PMID 27173435]; METTL15 (BioGRID) [PMID 33961781].
PPP4R2 interacts with MIDEAS (IntAct/BioGRID) [PMID 26496610]; MSH6 (BioGRID) [PMID 35831314]; NCAPD2 (BioGRID) [PMID 35831314]; NPHP4 (IntAct/BioGRID) [PMID 26496610]; NUBP2 (BioGRID) [PMID 22939629]; NUCKS1 (BioGRID) [PMID 35831314]; PAAF1 (BioGRID) [PMID 22863883]; PHF5A (IntAct/BioGRID) [PMID 28330616]; PLA2G2E (BioGRID) [PMID 33961781]; PLIN3 (BioGRID) [PMID 22939629]; PMPCB (BioGRID) [PMID 33961781]; PPME1 (IntAct/BioGRID) [PMID 26186194, 28330616, 28514442, 33961781]; PPP4C (IntAct/BioGRID/HPRD) [PMID 10769191, 12668731, 16085932, 17353931, 18614045, 18715871 and 9 more]; PPP4R3A (IntAct/BioGRID) [PMID 16085932, 18614045, 22863883, 26344197, 26496610, 28330616 and 3 more]; PPP4R3B (IntAct/BioGRID) [PMID 16085932, 18614045, 26344197, 26496610, 28330616, 28514442 and 2 more]; PRP4K (BioGRID) [PMID 35831314]; PRPF19 (IntAct/BioGRID) [PMID 28330616, 29395067]; PSMA1 (BioGRID) [PMID 22863883]; PTPA (IntAct/BioGRID) [PMID 26186194, 28514442, 33961781]; PUS7 (BioGRID) [PMID 33961781]; RAB3GAP2 (BioGRID) [PMID 35831314]; RAP1A (BioGRID) [PMID 33961781]; RNF113A (BioGRID) [PMID 35819319]; RNGTT (IntAct/BioGRID) [PMID 27432908, 27880917, 29395067]; RPA2 (BioGRID) [PMID 20154705].
PPP4R2 interacts with RPL18A (BioGRID) [PMID 33961781]; RPS11 (IntAct/BioGRID) [PMID 28330616]; SF3A1 (IntAct/BioGRID) [PMID 22863883, 28330616]; SF3B1 (IntAct/BioGRID) [PMID 28330616, 35271311]; SF3B2 (IntAct/BioGRID) [PMID 28330616, 35271311]; SF3B3 (IntAct/BioGRID) [PMID 28330616, 35271311]; SF3B4 (IntAct/BioGRID) [PMID 28330616, 35271311]; SF3B5 (IntAct/BioGRID) [PMID 28330616, 35271311]; SF3B6 (IntAct/BioGRID) [PMID 28330616, 35271311]; SIRT6 (BioGRID) [PMID 34244565]; SLC4A1AP (IntAct/BioGRID) [PMID 26496610, 28330616]; SMC4 (BioGRID) [PMID 35831314]; SNRPA1 (IntAct/BioGRID) [PMID 28330616]; SNRPB2 (IntAct/BioGRID) [PMID 28330616, 35271311]; SNRPD2 (BioGRID) [PMID 35271311]; SNX27 (BioGRID) [PMID 34315543]; SPAG9 (IntAct/BioGRID) [PMID 27173435]; SRP9 (BioGRID) [PMID 35271311]; SRRM2 (BioGRID) [PMID 16159877]; STK24 (BioGRID) [PMID 35831314]; SUPT5H (BioGRID) [PMID 29395067, 35271311]; SYK (IntAct/BioGRID) [PMID 32707033]; TAFA3 (IntAct/BioGRID) [PMID 28514442, 33961781]; TIPRL (IntAct/BioGRID) [PMID 16085932, 18614045, 28330616, 28514442, 33961781]; TPM1 (BioGRID) [PMID 22939629].
PPP4R2 interacts with TRA2B (BioGRID) [PMID 22939629]; TRAPPC13 (IntAct/BioGRID) [PMID 26496610]; TRIM25 (BioGRID) [PMID 29117863]; TRIM67 (BioGRID) [PMID 36215168]; TSSC4 (IntAct/BioGRID) [PMID 26186194, 28514442]; UBE2M (BioGRID) [PMID 28581483]; UBXN10 (BioGRID) [PMID 26389662]; USP10 (IntAct/BioGRID) [PMID 28514442, 33961781]; USP15 (IntAct/BioGRID) [PMID 27173435]; UXS1 (IntAct/BioGRID) [PMID 28514442, 33961781]; VASP (BioGRID) [PMID 22863883]; WDR55 (BioGRID) [PMID 26344197]; ZNF785 (IntAct/BioGRID) [PMID 28514442, 33961781].
PPP4R2 is in a complex with DDX20 (CORUM) [PMID 12668731]; GEMIN4 (CORUM) [PMID 12668731]; PPP4C (IntAct/CORUM) [PMID 10769191, 12668731, 14681455]; PPP4R3A (IntAct) [PMID 14681455]; PPP4R3B (IntAct) [PMID 14681455].